GO term: intraciliary anterograde transport
Species: Danio rerio
Database: Gene Ontology annotations
Description: The directed movement of large protein complexes along microtubules from the cell body toward the tip of a cilium (also called flagellum), mediated by motor proteins.
Identifier: GO:0035720
Synonyms: intraflagellar anterograde transport
Parent terms: is a intraciliary transport
Aspect: biological process
Evidence codes: IBA biological aspect of ancestor; ISS sequence or structural similarity

Genes annotated directly (2):
- ift56 (intraflagellar transport 56): involved in, IBA
- tulp3 (TUB like protein 3): involved in, ISS
